Organism: Homo sapiens
Source: Enrichr library Jensen DISEASES
Set type: genes associated with a disease
Resource: http://diseases.jensenlab.org/

Genes (11):
DERL3, CDC42EP5, HSA-MIR-668-3P, CRELD2, SLC19A2, CISD2, GABRA2, INS, MT-ND4, WFS1, DIAPH1

Set: Wolfram syndrome
